GO term: mRNA dihydrouridine synthase activity
Species: Xenopus laevis
Database: Gene Ontology annotations
Description: Catalysis of the reaction: mRNA-uracil + NAD(P)+ = mRNA-dihydrouridine + NAD(P)H+ + H+.
Identifier: GO:0106414
Parent terms: is a RNA dihydrouridine synthase activity
Aspect: molecular function
Evidence codes: IEA electronic annotation

Genes annotated directly (1):
- dus3l.L (dihydrouridine synthase 3-like L homeolog): enables, IEA
